Disease: prolidase deficiency
Species: Rattus norvegicus
Database: Rat Genome Database disease ontology annotations
Description: An amino acid metabolic disorder characterized by massive imidodipeptiduria, chronic and slowly healing ulcerations, recurrent infections, dysmorphic facial features, variable cognitive impairment, splenomegaly, and lack of or reduced prolidase activity that has material basis in homozygous or compound heterozygous mutation in the PEPD gene on chromosome 19q13.11.
Identifier: DOID:0111540
Synonyms: hyperimidodipeptiduria; hyperimidodipeptidurias; imidodipeptidase deficiency; peptidase deficiency; prolidase deficiencies
Parent terms: is a autosomal recessive disease; is a Skin Abnormalities; is a Genetic Skin Diseases; is a Multiple Abnormalities; is a amino acid metabolic disorder
Evidence codes: ISO sequence orthology

Genes annotated directly (1):
- Pepd (peptidase D): ISO from OMIM; ISO from ClinVar PMID:10721675; ISO from CTD PMID:16470701
